GO term: feeding behavior
Species: Mus musculus
Database: Gene Ontology annotations
Description: Behavior associated with the intake of food.
Identifier: GO:0007631
Synonyms: behavioral response to food; behavioural response to food; feeding behaviour
Parent terms: is a behavior
Child terms with annotated genes: conditioned taste aversion (7); suckling behavior (18); adult feeding behavior (12); eating behavior (47); drinking behavior (26)
Aspect: biological process
Evidence codes: IBA biological aspect of ancestor; IDA direct assay; IEA electronic annotation; IGI genetic interaction; IMP mutant phenotype; ISO sequence orthology

Genes annotated directly (21):
- Npy1r (neuropeptide Y receptor Y1): acts upstream of or within, IMP PMID:10698177; IMP PMID:9623984
- Hcrtr1 (hypocretin (orexin) receptor 1): involved in, IEA; ISO
- Pmch (pro-melanin-concentrating hormone): involved in, IMP PMID:11867747; ISO
- Gigyf2 (GRB10 interacting GYF protein 2): acts upstream of or within, IMP PMID:19744960
- Drd1 (dopamine receptor D1): acts upstream of or within, IGI with Drd2 PMID:15272078
- Prlhr (prolactin releasing hormone receptor): acts upstream of or within, IMP PMID:14742914 | involved in, IBA; ISO; IEA
- Drd2 (dopamine receptor D2): acts upstream of or within, IGI with Drd1 PMID:15272078 | involved in, IEA
- Adm2 (adrenomedullin 2): involved in, ISO; IEA
- Htr2c (5-hydroxytryptamine (serotonin) receptor 2C): involved in, IMP PMID:7700379; IEA; ISO
- Mc4r (melanocortin 4 receptor): acts upstream of or within, IMP PMID:12796784 | involved in, ISO
- Hcrt (hypocretin): involved in, IEA
- Mrap2 (melanocortin 2 receptor accessory protein 2): involved in, IMP PMID:23869016
- Bdnf (brain derived neurotrophic factor): acts upstream of or within, IMP PMID:12796784
- Hcrtr2 (hypocretin (orexin) receptor 2): involved in, IEA; ISO
- Calca (calcitonin/calcitonin-related polypeptide, alpha): acts upstream of or within, IDA PMID:8735980
- Npw (neuropeptide W): involved in, IBA; IEA; ISO
- Ucn (urocortin): involved in, ISO; IEA
- Ntrk2 (neurotrophic tyrosine kinase, receptor, type 2): acts upstream of or within, IMP PMID:12796784
- Prlh (prolactin releasing hormone): involved in, IBA; ISO; IEA
- Gpr83 (G protein-coupled receptor 83): involved in, IMP PMID:27117253
- Negr1 (neuronal growth regulator 1): acts upstream of or within, IMP PMID:22844493

Genes annotated directly: involved in, ISO (8):
- Apln (apelin)
- Cckar (cholecystokinin A receptor)
- Crhr1 (corticotropin releasing hormone receptor 1)
- Gal (galanin and GMAP prepropeptide)
- Glp1r (glucagon-like peptide 1 receptor)
- Htr1b (5-hydroxytryptamine (serotonin) receptor 1B)
- Nkx2-1 (NK2 homeobox 1)
- Stra6 (stimulated by retinoic acid gene 6)

Genes annotated directly: involved in, IBA (4):
- Npb (neuropeptide B)
- Npy (neuropeptide Y)
- Ppy (pancreatic polypeptide)
- Pyy (peptide YY)

Shown not to apply (1):
- Npy1r : acts upstream of or within, IMP PMID:9861026

Further genes annotated to more specific terms (85):
- Cntn2 (contactin 2)
- Npy5r (neuropeptide Y receptor Y5)
- Agtr1a (angiotensin II receptor, type 1a)
- Agtr1b (angiotensin II receptor, type 1b)
- Lepr (leptin receptor)
- Adora2a (adenosine A2a receptor)
- Trh (thyrotropin releasing hormone)
- Grm7 (glutamate receptor, metabotropic 7)
- Usp46 (ubiquitin specific peptidase 46)
- Pou4f1 (POU domain, class 4, transcription factor 1)
- Atp8a2 (ATPase, aminophospholipid transporter-like, class I, type 8A, member 2)
- Oprk1 (opioid receptor, kappa 1)
- Tacr3 (tachykinin receptor 3)
- P2ry1 (purinergic receptor P2Y, G-protein coupled 1)
- Rmi1 (RecQ mediated genome instability 1)
- Cd36 (CD36 molecule)
- Uchl3 (ubiquitin carboxyl-terminal esterase L3 (ubiquitin thiolesterase))
- Ghsr (growth hormone secretagogue receptor)
- Chrnb2 (cholinergic receptor nicotinic beta 2 subunit)
- Npsr1 (neuropeptide S receptor 1)
- Cpt1a (carnitine palmitoyltransferase 1a, liver)
- Gfral (GDNF family receptor alpha like)
- Dmbx1 (diencephalon/mesencephalon homeobox 1)
- Reg2 (regenerating islet-derived 2)
- Ren1 (renin 1 structural)
- Grin1 (glutamate receptor, ionotropic, NMDA1 (zeta 1))
- Ghrl (ghrelin)
- Tacr1 (tachykinin receptor 1)
- Uchl1 (ubiquitin carboxy-terminal hydrolase L1)
- Helt (helt bHLH transcription factor)
- Cartpt (CART prepropeptide)
- Oprd1 (opioid receptor, delta 1)
- Hrh3 (histamine receptor H3)
- Dach1 (dachshund family transcription factor 1)
- Ube2q1 (ubiquitin-conjugating enzyme E2Q family member 1)
- Nmur2 (neuromedin U receptor 2)
- Bbip1 (BBSome interacting protein 1)
- Oprl1 (opioid receptor-like 1)
- Oxtr (oxytocin receptor)
- Derl2 (Der1-like domain family, member 2)
- Slc24a4 (solute carrier family 24 (sodium/potassium/calcium exchanger), member 4)
- Iapp (islet amyloid polypeptide)
- Lep (leptin)
- Agt (angiotensinogen)
- Oxt (oxytocin)
- Ar (androgen receptor)
- Aplp2 (amyloid beta precursor-like protein 2)
- a (nonagouti)
- Cck (cholecystokinin)
- Col6a1 (collagen, type VI, alpha 1)
- Stat3 (signal transducer and activator of transcription 3)
- Phf21a (PHD finger protein 21A)
- Fabp1 (fatty acid binding protein 1, liver)
- Penk (preproenkephalin)
- C1qtnf4 (C1q and tumor necrosis factor related protein 4)
- Agrp (agouti related neuropeptide)
- Cntfr (ciliary neurotrophic factor receptor)
- Cyp11b2 (cytochrome P450, family 11, subfamily b, polypeptide 2)
- Ace2 (angiotensin converting enzyme 2)
- En1 (engrailed 1)
- Ace (angiotensin I converting enzyme)
- Mmp17 (matrix metallopeptidase 17)
- Gls (glutaminase)
- Adrb3 (adrenergic receptor, beta 3)
- Tmem18 (transmembrane protein 18)
- Pnoc (prepronociceptin)
- Bsx (brain specific homeobox)
- Gpr39 (G protein-coupled receptor 39)
- Ubr3 (ubiquitin protein ligase E3 component n-recognin 3)
- Nmu (neuromedin U)
- Hand2 (heart and neural crest derivatives expressed 2)
- Grin2b (glutamate receptor, ionotropic, NMDA2B (epsilon 2))
- Guca2b (guanylate cyclase activator 2b)
- App (amyloid beta precursor protein)
- Aoc3 (amine oxidase, copper containing 3)
- Th (tyrosine hydroxylase)
- Ahr (aryl-hydrocarbon receptor)
- Tmem63b (transmembrane protein 63b)
- Bbs12 (Bardet-Biedl syndrome 12)
- Gdf15 (growth differentiation factor 15)
- Fos (Fos proto-oncogene, AP-1 transcription factor subunit)
- Pex13 (peroxisomal biogenesis factor 13)
- Tbr1 (T-box brain transcription factor 1)
- Oprm1 (opioid receptor, mu 1)
- Unc79 (unc-79 homolog)
